OPRM1 (Homo sapiens): relations recorded in MSigDB transcription factor motif sets

OPRM1 has its expression controlled by FOXA2; HNF1A; LHX3; MAZ; PRRX2; STAT4; VSX1; YY1.